Transcription factor: ESRRA (estrogen related receptor alpha)
Species: Homo sapiens
Database: ChEA3 tissue library, osteoblast
Content: genes co-expressed with the factor in samples of this tissue

Co-expressed genes (300):
SLC52A2, RASA3, ZDHHC18, AKT1, STRN4, NCLN, ZNF672, RIC8A, SLC25A22, LYPLA2, AXIN1, IKBKG, SNAPC2, CTD-2616J11.11, TUSC1, FAM53A, SLC25A25, MAPKAPK2, PPP6R1, ATXN7L3, ARF1, GAS2L1, AGFG2, ST3GAL2, GNA11,
BCAR1, IMPDH1, SLC4A2, IL4R, HPS6, FURIN, ATP5MF-PTCD1, DUSP7, MAP7D1, SLC35C1, GK, SLC66A1, WDR4, RASA4DP, ZNF598, KIFC3, INTS15, VPS37C, CSNK1E, REXO1, C6orf47, SLC7A5P1, PPP1R12C, PRXL2B, HGH1,
ELOVL1, CDR2L, MT1X, DOLK, VPS37B, MIER2, UBL4A, CSK, FOXO3B, RP11-234B24.6, KLHL25, SLC61A1, VPS4A, METTL13, PEDS1-UBE2V1, RAB35, ALKBH4, EMC10, ZNF710, RCC1L, MBD3, LRFN4, MARK2, SLC66A2, B3GALT6,
MT1H, SIRT6, GNB2, PHLDA2, KLHDC8B, SH3BP5L, GPAT4, BRPF1, FXR2, DAPK3, DHX37, SYDE1, AP2A1, NUP62, TRMT61A, XKR8, ST6GALNAC4, COL13A1, DDX54, FSCN1, PANK4, SPHK1, ATG4D, GATAD2A, MYBBP1A,
MYD88, LCMT2, RP11-343C2.11, CSNK1G2, SERTAD3, CTBP1, NELFB, ERF, ORAI1, LRRC8A, RCE1, SH3GL1, TBC1D13, MAP3K10, ARHGEF19, TMEM250, TFE3, MGAT1, TOX2, ZNF777, KTI12, ATAD3A, RASSF1, RPTOR, CTU2,
RASA4B, MMP3, YRDC, MT1G, KLC2, CHST10, CPLANE2, CLPTM1L, PHRF1, TMEM121, PANX2, POLR3H, NGF, PTPN9, DGKZ, NME1-NME2, DNAJC5, TRIM11, TSC22D4, RP11-281O15.7, GAK, NOL6, R3HDM4, UFSP1, RABEP2,
AL021546.6, NEURL1, EGLN2, ZNF526, ID3, HYAL2, CCNE1, TRIM16, TNIP2, NADK, CBLN2, PPP1R26, TIGD5, MEPCE, MBLAC1, DPP3, SDCBP2, CSMD2, PPP1R15A, AC002985.3, SST, SPRY4, RHOC, PREB, EXTL3,
MFSD2A, HM13, ARHGEF1, PDCD11, ST3GAL1, AC002398.9, SPOUT1, HIRA, MUL1, HIC2, SLC5A6, CTC-429P9.4, TRIP6, RP11-49K24.6, BTN2A1, RPS6KA4, SLC35A2, DGAT1, FCRLA, UCN2, TMEM115, YIF1B, FAM86JP, MAFG, LRWD1,
SRC, CACTIN, FAM222A, SCYL1, ZNF408, SLC27A4, FRMD8, GIPC1, INTS5, H3P6, NAIF1, TBC1D10B, MARS2, TTYH3, TADA2B, TNFRSF12A, PIAS4, AMPD2, ARL4D, HCFC1, BAP1, ABTB3, GRIN2D, DHX16, CLDN4,
FOXK2, SLC25A1P5, NHSL3, POLRMT, WBP1LP2, KLF16, LMF2, PLEKHO1, MIEF1, TPRA1, TOLLIP, EIF4H, SLC35A4, YKT6, LARP1, TIMM44, VARS1, SPNS1, CYREN, DHX38, ANKRD19P, SH2B3, IER2, XPO6, RDH8,
B4GALT2, PRMT6, TRIM65, MMP14, FKRP, CD2BP2, GCDH, ZFPM1, RP11-174O3.1, TNFSF12-TNFSF13, TRAPPC14, RP11-805F19.4, GALNT14, MTCL3, HNRNPA1P26, KANK4, ZBTB45, TUBB6, COL6A2, PTDSS1, MICALL1, SCAF1, AL022397.1, BCAR3, UPF1,
ST3GAL4, RNF4, LPAR4, ZNF764, EMILIN1, HMGB1P20, GPC1, PPM1F, USP31, PRMT2IP, DKK3, RIOX1, HPDL, RP11-274E7.2, GMPPB, KCTD5, KEAP1, DAZAP1, PLOD3, PROB1, TMEM109, ZNF574, SACK1G, NOC2L, MMP17
